# MSigDB Oncogenic Signatures

Organism: Homo sapiens
Source: Enrichr library Enrichr Libraries Most Popular Genes
Set type: genes that appear most often in gene set libraries or data types
Resource: http://amp.pharm.mssm.edu/Enrichr

Genes (140):
A2M, ACKR3, ADAM19, ADM, AKR1B10, ANGPTL4, ANKRD1, ANPEP, ANXA3, ARL4C, ASPH, ATF3, BCL2, BCL3, BST2, C3AR1, CA2, CALB1, CCL2, CCL20, CCNG2, CDH16, CEACAM6, COL9A3, CXCL1,
CXCL12, CXCL2, CXCL3, CXCL5, CXCL8, CYP1B1, DUSP4, DUSP6, E2F8, EDN1, EFNB2, EGR1, EGR3, EPHX2, ETV4, ETV5, EVI2A, FGF9, FGFR3, FOS, FOSL1, G0S2, GADD45A, GADD45G, GALNT12,
GAS1, GCH1, GLRA2, GLRX, GNG11, GPX2, HAS2, HBEGF, HEY1, HMOX1, HSD11B1, ID1, ID2, IFI27, IFI44L, IFI6, IFIT1, IGFBP3, IL13RA2, IL1R1, IL33R, IL7R, INHBA, INHBB, IRF9,
ITGA2, ITGB6, JUNB, KCNN4, KCTD12, KIF5C, KLF4, KRT13, KRT7, KRT81, LIF, LRIG1, MIA, MMP1, MRAS, MYB, MYL9, NRP1, NTM, NYNRIN, OAS1, OSGIN1, PCDH8, PCP4, PLAT,
PLAU, PPBP, PSPH, PTGDS, PTGER4, PTGS2, PTPRCAP, RBP4, RDH5, RGS16, RGS2, SCG5, SERPINA3, SERPINB2, SLC6A14, SLC6A15, SLC7A11, SLC7A5, SLCO4A1, SLPI, SMPX, SOCS2, SPP1, SPRR1B, SPRY2,
ST3GAL6, STC1, STC2, STX1A, TAGLN, TFEC, TFPI2, TGM1, THBD, TM4SF1, TMEM158, TNFAIP3, TNFRSF12A, TNNT2, VEGFC
